# Fibroblast, Pluripotent stem cell

Organism: Homo sapiens
Source: CellMarker 2.0
Tissue: Pluripotent stem cell
Condition: normal

Marker genes (5):
- ACTA2 (actin alpha 2, smooth muscle): experiment (PMID 33470930)
- COL1A1 (collagen type I alpha 1 chain): experiment (PMID 33470930)
- COL1A2 (collagen type I alpha 2 chain): experiment (PMID 33470930)
- MYL9 (myosin light chain 9): experiment (PMID 33470930)
- TAGLN (transgelin): experiment (PMID 33470930)

Cell Ontology: CL:0000057
Papers: Comparison of induced neurons reveals slower structural and functional maturation in humans than in apes. eLife 2021 (PMID 33470930)
